21-hydroxylase deficiency
Homo sapiens, Enrichr library Rare Diseases AutoRIF Gene Lists

Set type: genes associated with a disease
Resource: https://amp.pharm.mssm.edu/geneshot/

Genes (150):
AAAS ABO ABR ADIPOQ AFP AGA AGT AKR1C2 AKR1C3 AMH AQP2 ASL AVPR2 BID C2 C3 C4A C4B C5 C6 CA2 CAPN10 CASP3 CAST CD14
CD2 CD4 CDKN1C CEL CFTR CIC CRH CRP CTNS CYB5A CYP11A1 CYP11B1 CYP11B2 CYP17A1 CYP19A1 CYP21A1P CYP21A2 CYP27B1 CYP2C19 CYP3A4 CYP3A5 CYP3A7 CYP51A1 CYP7B1 DBP
DCT DDT DKK1 DMD DR1 DSP FAH FBN1 FES FGFR1 FGFR2 FGFR3 FGG FH FKBP5 GAN GCG GGN GHRH GHRHR GLA GLO1 HDC HESX1 HLA-A
HLA-B HLA-C HLA-DRA HLA-DRB1 HP HPD HSD11B1 HSD11B2 HSD17B2 HSD3B1 HSD3B2 IDS IGF1 IGF2 IGFBP3 IGHD INS IRS1 IRS2 KIT KLHL27 LCT LHX4 MAK MC2R
MCM4 MOS MRAP MSC MSH5 NGF NNT NR0B1 NR3C1 OTC PAH PCK1 PGD PIP POLE POMC PON1 POR PRL PTS RHO RP1 RP2 RXFP1 SAMD9
SCNN1G SERPINE1 SHBG SNAP25 SOX3 SP1 SP2 SRD5A2 SRY STAR TANK TG TNC TNFRSF11B TNFSF11 TNXA TNXB TRH TST TTPA TXNRD2 VAMP2 VDR VIP WHR1
